Gene group: Trithorax acetylation complex 1 (TAC1)
Species: Drosophila melanogaster
Database: FlyBase gene groups
Identifier: FBgg0000316
Parent terms: subgroup of Chromatin modifying complexes (CHR-MOD-C); subgroup of Trithorax group complexes (TRXG-C)

Members (3):
- nej (nejire)
- Sbf (SET domain binding factor)
- trx (trithorax)
